Organism: Homo sapiens
Source: DISEASES (Jensen lab), knowledge channel; confidence from 1 to 5

Genes annotated directly: confidence 5, MedlinePlus (30):
TPCN2, PLA2G6, PIGU, MYH7B, CDK4, ASIP, POT1, TERT, SLC45A2, TYRP1, HERC2, NRAS, KITLG, MTAP, MX2, TYR, BRAF, CDK10, OCA2, TP53, SLC2A4, CDKN2A, ATM, MC1R, IRF4,
BAP1, CASP8, XRCC3, EGF, MITF

Term: melanoma
A cell type cancer that has material basis in abnormally proliferating cells derives from melanocytes which are found in skin, the bowel and the eye.
Identifier: DOID:1909
Synonyms: Malignant Melanoma; malignant melanomas; Malignant Melanoma, Somatic; melanomas; naevocarcinoma
Parent terms: is a cell type cancer; is a Nevi and Melanomas
